Organism: Homo sapiens
Source: Harmonizome dataset DisGeNET Gene-Disease Associations
Set type: disease
Association: gene-disease associations curated from genetic association studies
Measurement: genetic association by data aggregation from genome-wide association and other genetic association studies

Genes (167):
ACKR1 ACOT7 ACTB ACTBL2 ACTG1 ACTG2 ADCY2 AHNAK AHSA1 AIMP2 AKAP13 ANXA13 APEX2 APOE APRT ARF4 ASZ1 ATG5 ATP6AP2 B2M BIRC3 BRD8 C11orf58 C3 CAMP
CAP1 CASP1 CASP3 CAV1 CCDC146 CCL18 CCL2 CCR5 CCR6 CD14 CD44 CD79A CERT1 CHGA CIMAP1A CLEC11A CRK CRP CUL9 CXCL13 CXCL2 CXCL8 CXCR5 DECR1 DEFB103A
DEFB103B EEF1A1 EPHB2 FBXW7 FGF2 FHL5 FLT1 FURIN GATA3 GPLD1 GRAP2 GSTK1 HBB HBEGF HLA-A HMGB1 HP HPGDS HSD17B6 HSF4 HSPA14 HSPD1 HSPE1 IDO1 IFNG
IL10 IL12B IL15 IL18 IL1A IL1B IL2 IL5 IL6 ING1 ITGB1 ITPR3 KIFAP3 LIPK LOC102723407 LOC102724971 LTA MAP2K7 MAPK1 MAPK14 MAS1 MASP2 MBL2 MCHR1 MDM2
MFAP1 MMP9 MTA2 MUC1 MYD88 NECTIN1 NHS NLRP3 NOD1 NOS2 NR1I2 NSFL1C ODF2 ODF4 OMP P2RX7 PAEP PI3 PIK3CA PIK3CB PIK3CD PIK3CG PLEK POLDIP2 POTEM
PROKR2 PSMA1 PTGS2 RAB11A RAB14 RAB1A RAB4A RECK RNASE4 RNF19A SAG SARS1 SARS2 SERPINA3 SERPIND1 SFTPD SLCO6A1 SNX9 SPAG17 SRC STING1 SULT2A1 TARP TEKT5 TERF1
TET1 TGFB1 TIRAP TLR1 TLR2 TLR4 TLR9 TNF TNFRSF10A TNFRSF10D TNFSF10 TP53 TRH TXNRD1 VPS29 WDR26 ZAP70

Set: Trachomatis
Link: https://www.disgenet.org/browser/0/1/0/C4290046
